Disease: autosomal recessive hypohidrotic ectodermal dysplasia
Species: Homo sapiens
Database: GenCC gene-disease validity submissions
Identifier: MONDO:0016619

Genes (4):
- CSTB (cystatin B): supportive (autosomal recessive, Orphanet) PMID:30425301
- EDAR (ectodysplasin A receptor): supportive (autosomal recessive, Orphanet)
- EDARADD (EDAR associated via death domain): supportive (autosomal recessive, Orphanet)
- WNT10A (Wnt family member 10A): supportive (autosomal recessive, Orphanet)
